Gene list: lymphocyte proliferation
Species: Homo sapiens
Database: Harmonizome dataset GO Biological Process Annotations 2015
Description: The expansion of a lymphocyte population by cell division. (Gene Ontology, GO_0046651)
Link: http://amigo.geneontology.org/amigo/term/GO:0046651
Set type: biological process

Genes (83):
FKBP1A PTPRC PRKCD LILRB1 IFNA6 CD86 CRIP3 FKBP1B IFNW1 TBK1 CR2 RPS6 IL23A AZI2 RAG2 BCL2 IL10 ITGAL DOCK2 PLCL2 WNT4 TLR4 RC3H2 IFNA7 IFNA4
CCND3 RIPK2 IFNA17 HSPD1 BAX CD40 IMPDH2 HELLS IFNE TP53 SLC11A1 ABL1 ELF4 FLT3 PPP3CB IFNA10 IFNA5 TNFSF4 IL7R CRTAM ITGB2 IFNK TNFSF18 NCSTN IFNA8
PIK3CG P2RX7 CD40LG ITGAD PSMB10 FYN MEF2C CXCL12 CD180 CTPS1 CADM1 CXCR4 ZBTB32 IMPDH1 DOCK8 RC3H1 MALT1 SATB1 ITGAM LEF1 MS4A1 IFNB1 TNFSF14 HPRT1 TNFRSF4
CD151 GAPT IFNA16 IL15 BTN3A1 IFNA14 IFNA21 CD79A
